microRNA set: SH2D4A
Species: Homo sapiens
Database: miEAA, miRTarBase mature

microRNAs (16):
hsa-miR-204-5p, hsa-miR-6864-3p, hsa-miR-4685-3p, hsa-miR-4713-5p, hsa-miR-6832-3p, hsa-miR-8055, hsa-miR-1-3p, hsa-miR-4468, hsa-miR-211-5p, hsa-miR-6867-3p, hsa-miR-7113-3p, hsa-miR-3672, hsa-miR-4469, hsa-miR-873-3p, hsa-miR-4287, hsa-miR-942-5p
